# presynapse

Organism: Xenopus laevis
Source: Gene Ontology annotations
Aspect: cellular component
Evidence codes: IEA electronic annotation; ISS sequence or structural similarity

The part of a synapse that is part of the presynaptic cell.

Genes annotated directly (3):
- fmr1.S (fragile X messenger ribonucleoprotein 1 S homeolog): located in, ISS
- slc32a1.S (solute carrier family 32 member 1 S homeolog): located in, ISS; IEA
- fmr1.L (fragile X messenger ribonucleoprotein 1 L homeolog): located in, ISS

Genes annotated directly: located in, IEA (25):
- sv2a.L (synaptic vesicle glycoprotein 2A L homeolog)
- dnm1.S (dynamin 1 S homeolog)
- sv2a.S (synaptic vesicle glycoprotein 2A S homeolog)
- htr2a.L (5-hydroxytryptamine (serotonin) receptor 2A, G protein-coupled L homeolog)
- slc5a7.L (solute carrier family 5 (sodium/choline cotransporter), member 7 L homeolog)
- cyp46a1.2.L (cytochrome P450 family 46 subfamily A member 1, gene 2 L homeolog)
- cyp46a1.L (cytochrome P450 family 46 subfamily A member 1, gene 1 L homeolog)
- cplx2.S (complexin 2 S homeolog)
- cnr1.S (cannabinoid receptor 1 (brain) S homeolog)
- prss12.L (serine protease 12 L homeolog)
- cplx1.S (complexin 1 S homeolog)
- cplx1.L (complexin 1 L homeolog)
- tbc1d24.L (TBC1 domain family member 24 L homeolog)
- arhgap44.L (Rho GTPase activating protein 44 L homeolog)
- erc1.L (ELKS/RAB6-interacting/CAST family member 1 L homeolog)
- htr2a.S (5-hydroxytryptamine (serotonin) receptor 2A, G protein-coupled S homeolog)
- syn2.L (synapsin II L homeolog)
- ophn1.L (oligophrenin 1 L homeolog)
- cnr1.L (cannabinoid receptor 1 (brain) L homeolog)
- cplx2.L (complexin 2 L homeolog)
- syn1.S (synapsin I S homeolog)
- unc13c.L (unc-13 homolog C L homeolog)
- cyp46a1.3.L (cytochrome P450 family 46 subfamily A member 1, gene 3 L homeolog)
- erc1.S (ELKS/RAB6-interacting/CAST family member 1 S homeolog)
- arhgap44.S (Rho GTPase activating protein 44 S homeolog)

Further genes annotated to more specific terms (88):
adam11.L, adcy8.L, adcy8.S, amph.L, atp6ap2.L, atp6ap2.S, atp6v0a1.L, atp6v0a1.S, atp6v0c.L, atp6v0c.S, atp6v1b2.L, atp6v1b2.S, bcl2l1.S, bsn.S, cops4.L, cops5.L, cops5.S, dao.L, dennd1a.S, dnm1l.L, dnm1l.S, dtnbp1.L, dtnbp1.S, flrt3.S, grik4.S,
grik5.S, kcnc1.S, kcnc2.S, kctd12.L, kctd12.S, kctd16.L, kctd8.S, lamp5.S, lrfn3.L, lrfn3.S, mff.S, nrxn2.L, nrxn2.S, pcdh8.2.L, pcdh8.2.S, pcdh8.L, pcdh8.S, pcdh8l.S, pi4k2a.L, ptprd.L, ptprd.S, ptprs.S, rabac1.L, rabac1.S, rogdi.L,
rogdi.S, rph3a.S, scamp5.2.L, scamp5.2.S, slc17a5.L, slc17a5.S, slc17a6.S, slc17a7.L, slc17a7.S, slc17a8.L, slc17a8.S, slc30a3.L, snapin.L, snapin.S, stx1a.L, sv2b.L, sv2b.S, sv2c.L, sv2c.S, svop.L, syn2.S, syn3.L, syp.L, syp.S, sypl1.L,
sypl2.S, syt1.S, syt12.S, syt5.L, syt7.L, tenm2.L, tmem163.L, tmem163.S, tmem230.L, tmem230.S, trim9.L, trim9.S, vamp2.L

Identifier: GO:0098793
Synonyms: presynaptic terminal
Parent terms: is a cellular anatomical structure; part of synapse
Child terms with annotated genes: synaptic vesicle (67); presynaptic membrane (27); axon terminus (3); presynaptic active zone (2)
